Turner syndrome
Homo sapiens, Enrichr library Rare Diseases AutoRIF ARCHS4 Predictions

Set type: genes associated with a disease
Resource: https://amp.pharm.mssm.edu/geneshot/

Genes (200):
DNM2, GNS, PRKACA, C1RL, PHRF1, H6PD, CTSD, RXRA, APH1A, BAG6, WDR81, FGA, PDXK, TFE3, MVP, TLN1, POR, SH3BP5L, FGB, SEC61A1, ZC3H7B, REXO1, ATXN7L3, C4B, NINJ1,
SNX9, TMEM127, C1R, MAN2B1, LRP1, PPP6R1, PXDC1, TCIRG1, CD68, TBC1D9B, SELENOP, EHBP1L1, LRP10, BCL3, MST1, ASGR2, GLUD1, KIAA2013, C8A, TAOK2, MOGS, TNIP1, ARAP1, CTDSP1, UPF1,
SLC66A2, C1S, TNFRSF1A, ALDH4A1, ACSM5, RALGDS, TMEM63B, CHPF2, VASP, FGL1, TICAM1, GAA, PACSIN2, SEPTIN9, ANPEP, C8B, LASP1, ANAPC2, IL13RA1, GNAI2, CIC, CPB2, PLEKHM2, PLEKHO2, DNAJB2,
CD81, CDC42BPB, MYO9B, NAGLU, INF2, NDST1, CFB, CHMP4B, MGAT1, AKT1, PPP1R9B, GAK, CMTR1, SEC16B, CAMTA2, ABCD1, CLCN7, WBP2, NUCB1, SERPINA1, NFKB2, SBF1, KHNYN, ACADVL, RAB5C,
IGF2R, AFM, LAMP1, STAT6, MBL2, CTSZ, TPCN1, FCGRT, FOSL2, TMT1A, TRIM25, PIP5K1C, RP5-966M1.6, ITIH1, ARHGEF11, CLPTM1, ISY1-RAB43, SLC2A2, ALB, CERS2, F2, TMEM259, ANXA11, SQSTM1, SLC15A3,
TMBIM1, TOM1, ORM2, ERF, PC, PTPN23, RAB35, METRNL, XAB2, ARHGEF2, PPARD, UNC93B1, F9, FBRS, SPSB1, ZNF865, RRBP1, NOP9, SIRPA, ELL, CAPNS1, SUPT6H, PLXNB2, EHD1, AGPAT3,
C4A, FURIN, STK40, OGFR, MGAT4B, ARHGEF10L, ACSL1, KCNQ1, FTCD, SLC38A10, GRN, ZSWIM8, MGRN1, GRINA, SLC12A4, MAPKAPK2, TGOLN2, CEBPB, SDF4, PPP6R2, PPP1R12C, ZDHHC5, DNAJC5, MED25, TBC1D2B,
NR1H4, TJP2, ATRN, GNB2, CYP27A1, SCAF1, ITIH4, RAPGEF1, PLG, EPHX1, NFE2L1, TNS3, PFKFB3, SUN2, PNPLA6, SBNO2, WDTC1, PCK2, MAT1A, HPR, USF2, MINK1, DLST, PSAP, C2
